Organism: Saccharomyces cerevisiae S288C
Source: Gene Ontology annotations
Aspect: cellular component
Evidence codes: IBA biological aspect of ancestor

Genes annotated directly (1):
- MUD2 (Mud2p): is active in, IBA

GO term: nuclear speck
A discrete extra-nucleolar subnuclear domain, 20-50 in number, in which splicing factors are seen to be localized by immunofluorescence microscopy.
Identifier: GO:0016607
Synonyms: nuclear speckle; nuclear speckles; splicing speckle
Parent terms: is a nuclear ribonucleoprotein granule
